Organism: Rattus norvegicus
Source: miEAA, GO Annotations indirect mature

microRNAs (1):
- rno-miR-30e-5p

microRNA set: adenylate cyclase-activating adrenergic receptor signaling pathway (GO:0071880)
